Organism: Homo sapiens
Source: GeneSigDB
Tissue: Breast
Study organism: Human
Platform: Agilent_HumanGenome
Source paper: PMID 18271932, GeneList1

Genes (32):
ASPM BCL11A BIRC5 C3orf18 CCNB2 CDC45 CDCA8 CENPE CENPF CEP55 FANCI HEXIM1 KIF23 KIF2C LIN9 MAPRE1 MINDY1 MKNK2 MUTYH PKMYT1 PLK1 PRC1 PTP4A2 PTTG1 RILPL2
RPS27L STMN1 SULF2 TICRR TMEM25 UBE2C UBE2T

Signature: Breast_Takahashi08_33genes_TP53
Table1. The 33 genes identified as a predictor gene set for TP53 status  HMBA  hexamethylene bis-acetamide; MAP  mitogen activating protein.
